Overfriendliness
Homo sapiens, DisGeNET, all sources

UMLS: C4022386
Class: Mental or Behavioral Dysfunction

Score 0.1 to 0.3 (9):
ELN, GTF2I, LIMK1, PIGH, RFC2, CLIP2, BAZ1B, GTF2IRD1, TBL2
